# Metabolism of polyamines

Organism: Homo sapiens
Source: miEAA, miRPathDB Reactome mature

microRNAs (5):
hsa-miR-324-5p, hsa-miR-100-5p, hsa-miR-92a-3p, hsa-miR-331-3p, hsa-miR-186-5p
